Organism: Homo sapiens
Source: GeneSigDB
Tissue: Liver
Study organism: Human
Platform: Custom cDNA Array
Source paper: PMID 18277965, TableS1a1

Genes (145):
TAF1A DYRK2 YY1AP1 SMYD2 TNFRSF25 LETM1 MZT1 NEK2 FN1 PTPRH TTL GNA12 TOP2A SLC38A11 C5 SPTBN1 OTUD6B FAM13C SLC25A14 UBE2T TMEM9 FAM20B KDM5B SLC20A2 PPM1F
ZMYM3 ANGEL2 AK3 AKR1C3 PRKAA2 CTNNAL1 CAMK2N1 DTL EIF1AY GNAI1 RPS20 SCAMP3 PCNA COL27A1 GLUL TBCE MCM4 RPS4Y1 PGP SPP1 ADNP SMC4 GPC3 SLC38A6 PCLAF
GADD45GIP1 TSN GPATCH4 CHCHD7 ARID3A KLHL21 RAB1A LAMC1 SLC22A23 NDRG1 TRIM16 AXIN2 PYGO2 ROBO1 MRPL55 PELI3 NAXE CENPE SRXN1 MSI2 ARID4B FOXP1 ASH1L UBE2C TMEM106C
CDK6 PHF20L1 TBX3 ANLN ATP1B1 WIPF2 PRKDC NRBP1 LIPC TSPAN8 ZNF3 UBE2Q1 CCT3 NUSAP1 SNRNP48 LBR COQ8A PRLR NHSL3 MAD2L1 CDKN3 AP1M1 SLC7A9 TMEM245 CTNNA2
TOX3 RNF157 GNPAT AURKA PSME3 RALGPS2 RRAGD DDX17 SLC30A6 LRATD2 RRP15 HMGN1 BUB1 EML4 STRA13 CDK1 PRKCA BCAP31 DCTPP1 B3GALNT2 ERBB3 CS H1-0 BRI3BP NPNT
TADA1 ISG20L2 IQGAP3 SACK1H MELK SAMD5 ITGA2 APCDD1 CENPW DLG5 TMPO ZNRF3 PTPRG STXBP6 TNRC18 LEF1 DLGAP5 IRAK1 LGR5 MAST3

Signature: Liver_Skawran08_171genes
Supplement Table 1: Genes found upregulated in HCC by SAM analysis; 171 genes were expressed at a higher level in hepatocellular carcinoma in comparison to hepatocellular adenoma
